decreased circulating valine level
Rattus norvegicus, Rat Genome Database, Mammalian Phenotype annotations

reduction in the amount per unit of blood of valine (2-amino-3-methylbutanoic acid), a branched-chain essential amino acid that is used in the biosynthesis of proteins, has stimulant activity, and promotes muscle growth and tissue repair

Identifier: MP:0030728
Synonyms: hypovalinaemia; hypovalinemia; reduced circulating valine level
Parent terms: is a decreased circulating amino acid level; is a decreased valine level; is a abnormal circulating valine level

Genes whose perturbation gives this phenotype (1):
- Bckdk (branched chain ketoacid dehydrogenase kinase): PMID:27472223
